Organism: Homo sapiens
Source: miEAA, GO Annotations indirect mature

microRNAs (1):
- hsa-miR-16-5p

microRNA set: ovarian follicle atresia (GO:0001552)
